# cuticle pattern formation

Organism: Drosophila melanogaster
Source: Gene Ontology annotations
Aspect: biological process
Evidence codes: IGI genetic interaction; IMP mutant phenotype

The regionalization process that gives rise to the patterns of cell differentiation in the cuticle.

Genes annotated directly (16):
- arm (armadillo): involved in, IMP PMID:16005293
- boi (brother of ihog): involved in, IGI with ihog PMID:20048000
- ci (cubitus interruptus): involved in, IMP PMID:16413529
- f (forked): involved in, IMP PMID:16933974
- fng (fringe): involved in, IMP PMID:16125166; IMP PMID:16890930
- gus (gustavus): involved in, IMP PMID:12479811
- ihog (interference hedgehog): involved in, IMP PMID:16630821; IGI with boi PMID:20048000
- m (miniature): involved in, IMP PMID:16933974
- mir-92a (mir-92a stem loop): involved in, IMP PMID:23453955
- ovo (ovo): involved in, IMP PMID:16933974
- Ser (Serrate): involved in, IMP PMID:16125166
- sha (shavenoid): involved in, IMP PMID:16933974; IGI with mir-92a PMID:23453955
- sn (singed): involved in, IMP PMID:16933974
- WASp (WASp): involved in, IMP PMID:16933974
- wls (wntless): involved in, IMP PMID:17108000
- zip (zipper): involved in, IMP PMID:16890930

Further genes annotated to more specific terms (19):
pygo, Sec23, Axn, ck, fz2, SoxN, l(2)gl, Sar1, Apc2, Apc, Sec13, fz, lgs, SrpRbeta, CrebA, fred, sgg, wg, pan

Identifier: GO:0035017
Parent terms: is a regionalization; part of cuticle development
Child terms with annotated genes: adult chitin-based cuticle pattern formation (1); chitin-based larval cuticle pattern formation (19)
